Compound: PD241867
Species: Homo sapiens
Database: Probes & Drugs

Targets (4):
- HSP90AA1 (heat shock protein 90 alpha family class A member 1): biochemical pActivity 7.56
- HSP90AB1 (heat shock protein 90 alpha family class B member 1): biochemical pActivity 6.24; cellular pActivity 5.16
- PDK2 (pyruvate dehydrogenase kinase 2): biochemical pActivity 5.5
- PDK4 (pyruvate dehydrogenase kinase 4): biochemical pActivity 5.98
